Compounds and their targets, Probes & Drugs
Organism: Homo sapiens

PD137579: GLUP (covalent; biochemical pActivity 4.82)
PD137581: GLUP (covalent; biochemical pActivity 5.14)
PD137580: GLUP (covalent; biochemical pActivity 5.21)
PD137584: GLUP (covalent; biochemical pActivity 5.34)
PD137585: GLUP (covalent; biochemical pActivity 5.55)
PD137583: GLUP (covalent; biochemical pActivity 5.8)
PD137582: GLUP (covalent; biochemical pActivity 6.33)
ML276: GLUPHO (biochemical pActivity 6.05); PFG6PD (biochemical pActivity 5.88)
ML304: GLUPHO (biochemical pActivity 6.72)
AMP: GLYRS (biochemical pActivity 4.1); CCK (biochemical pActivity 6.0)
DECOYININE: GMPS (biochemical pActivity 4.33)
PSICOFURANINE: GMPS (biochemical pActivity 4.76)
YM-254890: GNA11 (biochemical pActivity 7.0); GNAQ (biochemical pActivity 7.0)
FR900359: GNA11 (biochemical pActivity 7.5); GNAQ (biochemical pActivity 7.5)
SYL-4: GNB1 (biochemical pActivity 4.92); GNG2 (biochemical pActivity 4.92)
DESACETYLCOLCHICINE TARTRATE: GNB1 (biochemical pActivity 5.3); GNG2 (biochemical pActivity 5.3)
Gallein: GNB1 (biochemical pActivity 6.7); GNG2 (biochemical pActivity 6.7)
LUTRELIN: GNRH1 (biochemical pActivity 10.22)
nafarelin: GNRH1 (biochemical pActivity 11.0)
DESLORELIN: GNRH1 (biochemical pActivity 11.0)
nafarelin: GNRHR (agonist); GNRHR2 (agonist)
ZOPTARELIN DOXORUBICIN: GNRHR (agonist, modulator; drug target)
BUSERELIN: GNRHR (agonist; biochemical pActivity 10.0; drug target)
[Ser8]GnRH: GNRHR (agonist; biochemical pActivity 6.2)
[Trp8]GnRH: GNRHR (agonist; biochemical pActivity 7.0)
[Gln8]GnRH: GNRHR (agonist; biochemical pActivity 7.1)
GONADORELIN: GNRHR (agonist; biochemical pActivity 8.0; drug target); LHCGR (cellular pActivity 8.9)
GnRH: GNRHR (agonist; biochemical pActivity 8.4)
fertirelin: GNRHR (agonist; biochemical pActivity 9.07)
alarelin: GNRHR (agonist; biochemical pActivity 9.35)
DESLORELIN: GNRHR (agonist; biochemical pActivity 9.7; drug target)
HISTRELIN: GNRHR (agonist; drug target)
GOSERELIN: GNRHR (agonist; drug target); LHCGR (agonist); GNRH1 (activator)
FD-1: GNRHR (allosteric modulator, antagonist; biochemical pActivity 6.8)
ganirelix: GNRHR (antagonist)
TEVERELIX: GNRHR (antagonist)
RAMORELIX: GNRHR (antagonist)
LINZAGOLIX: GNRHR (antagonist; biochemical pActivity 7.44; cellular pActivity 7.82; drug target)
compound 4 [PMID: 32677155]: GNRHR (antagonist; biochemical pActivity 8.26)
DEGARELIX: GNRHR (antagonist; biochemical pActivity 8.77; cellular pActivity 8.79; drug target)
